Elfin facies
Homo sapiens, DisGeNET, all sources

UMLS: C0332606
Class: Sign or Symptom

Score 0.1 to 0.3 (11):
CYP24A1, ELN, GTF2I, INSR, LIMK1, RFC2, CLIP2, BAZ1B, GTF2IRD1, TBL2, HEPHL1
